# Anterior pituitary hypoplasia

Organism: Homo sapiens
Source: Human Phenotype Ontology gene annotations

Underdevelopment of the anterior pituitary gland.

Genes with this phenotype in their diseases (39):
- ARNT2 (aryl hydrocarbon receptor nuclear translocator 2): Webb-Dattani syndrome (OMIM:615926, 6/6); Septo-optic dysplasia spectrum (ORPHA:3157, frequent)
- CDC42BPB (CDC42 binding protein kinase beta): Chilton-Okur-Chung neurodevelopmental syndrome (OMIM:619841, 1/12)
- DMXL2 (Dmx like 2): Polyendocrine-polyneuropathy syndrome (ORPHA:453533, occasional); polyendocrine-polyneuropathy syndrome (OMIM:616113, 1/3)
- FGFR1 (fibroblast growth factor receptor 1): Septo-optic dysplasia spectrum (ORPHA:3157, frequent)
- FOXA2 (forkhead box A2): Combined pituitary hormone deficiencies, genetic forms (ORPHA:95494, frequent)
- GH1 (growth hormone 1): isolated growth hormone deficiency type II (OMIM:173100, 1/1)
- GHRHR (growth hormone releasing hormone receptor): isolated growth hormone deficiency, type 4 (OMIM:618157)
- GLI2 (GLI family zinc finger 2): holoprosencephaly 9 (OMIM:610829); Combined pituitary hormone deficiencies, genetic forms (ORPHA:95494, frequent); postaxial polydactyly-anterior pituitary anomalies-facial dysmorphism syndrome (OMIM:615849, 3/3)
- HESX1 (HESX homeobox 1): septooptic dysplasia (OMIM:182230); Hypothyroidism due to deficient transcription factors involved in pituitary development or function (ORPHA:226307, frequent); Combined pituitary hormone deficiencies, genetic forms (ORPHA:95494, frequent); 1 more
- HID1 (HID1 domain containing): developmental and epileptic encephalopathy 105 with hypopituitarism (OMIM:619983, 6/7)
- IFT56 (intraflagellar transport 56): biliary, renal, neurologic, and skeletal syndrome (OMIM:619534, 1/1)
- LHX3 (LIM homeobox 3): Hypothyroidism due to deficient transcription factors involved in pituitary development or function (ORPHA:226307, frequent); non-acquired combined pituitary hormone deficiency with spine abnormalities (OMIM:221750); Non-acquired combined pituitary hormone deficiency-sensorineural hearing loss-spine abnormalities syndrome (ORPHA:231720, very frequent)
- LHX4 (LIM homeobox 4): Hypothyroidism due to deficient transcription factors involved in pituitary development or function (ORPHA:226307, frequent); Combined pituitary hormone deficiencies, genetic forms (ORPHA:95494, frequent)
- MADD (MAP kinase activating death domain): deeah syndrome (OMIM:619004, 2/13)
- MAGEL2 (MAGE family member L2): Prader-Willi syndrome due to paternal deletion of 15q11q13 type 2 (ORPHA:177904, frequent); Prader-Willi syndrome due to paternal deletion of 15q11q13 type 1 (ORPHA:177901, frequent); Prader-Willi syndrome due to maternal uniparental disomy of chromosome 15 (ORPHA:98754, frequent)
- MTHFR (methylenetetrahydrofolate reductase): Isolated exencephaly (ORPHA:563612, occasional)
- NDN (necdin, MAGE family member): Prader-Willi syndrome due to paternal deletion of 15q11q13 type 2 (ORPHA:177904, frequent); Prader-Willi syndrome due to paternal deletion of 15q11q13 type 1 (ORPHA:177901, frequent); Prader-Willi syndrome due to maternal uniparental disomy of chromosome 15 (ORPHA:98754, frequent)
- NONO (non-POU domain containing octamer binding): Macrocephaly-intellectual disability-left ventricular non compaction syndrome (ORPHA:466791, occasional)
- OCA2 (OCA2 melanosomal transmembrane protein): Prader-Willi syndrome due to paternal deletion of 15q11q13 type 2 (ORPHA:177904, frequent); Prader-Willi syndrome due to paternal deletion of 15q11q13 type 1 (ORPHA:177901, frequent); Prader-Willi syndrome due to maternal uniparental disomy of chromosome 15 (ORPHA:98754, frequent)
- OTX2 (orthodenticle homeobox 2): syndromic microphthalmia type 5 (OMIM:610125, 5/5); Combined pituitary hormone deficiencies, genetic forms (ORPHA:95494, frequent); Septo-optic dysplasia spectrum (ORPHA:3157, frequent)
- PNPLA6 (patatin like domain 6, lysophospholipase): Boucher-Neuhauser syndrome (OMIM:215470, 5/10); Oliver-McFarlane syndrome (OMIM:275400, 6/6)
- POU1F1 (POU class 1 homeobox 1): Hypothyroidism due to deficient transcription factors involved in pituitary development or function (ORPHA:226307, frequent); pituitary hormone deficiency, combined, 1 (OMIM:613038, 1/1); Combined pituitary hormone deficiencies, genetic forms (ORPHA:95494, frequent)
- PROKR2 (prokineticin receptor 2): Septo-optic dysplasia spectrum (ORPHA:3157, frequent)
- PROP1 (PROP paired-like homeobox 1): Hypothyroidism due to deficient transcription factors involved in pituitary development or function (ORPHA:226307, frequent); Combined pituitary hormone deficiencies, genetic forms (ORPHA:95494, frequent); Non-acquired panhypopituitarism (ORPHA:90695, frequent)
- PTDSS1 (phosphatidylserine synthase 1): Lenz-Majewski hyperostotic dwarfism (OMIM:151050, 2/3)
- RBM28 (RNA binding motif protein 28): ANE syndrome (ORPHA:157954, frequent)
- RNPC3 (RNA binding region (RNP1, RRM) containing 3): isolated growth hormone deficiency, type 5 (OMIM:618160, 3/3)
- ROBO1 (roundabout guidance receptor 1): pituitary hormone deficiency, combined or isolated, 8 (OMIM:620303, 4/5)
- SIX6 (SIX homeobox 6): anophthalmia/microphthalmia-esophageal atresia syndrome (OMIM:206900)
- SLC30A7 (solute carrier family 30 member 7): ZIEGLER-HUANG SYNDROME (OMIM:620501, 1/2)
- SMAD2 (SMAD family member 2): congenital heart defects, multiple types, 8, with or without heterotaxy (OMIM:619657, 1/1)
- SNRPN (small nuclear ribonucleoprotein polypeptide N): Prader-Willi syndrome due to paternal deletion of 15q11q13 type 2 (ORPHA:177904, frequent); Prader-Willi syndrome due to paternal deletion of 15q11q13 type 1 (ORPHA:177901, frequent); Prader-Willi syndrome due to translocation (ORPHA:177907, frequent); 1 more
- SOX2 (SRY-box transcription factor 2): anophthalmia/microphthalmia-esophageal atresia syndrome (OMIM:206900); Septo-optic dysplasia spectrum (ORPHA:3157, frequent)
- SOX3 (SRY-box transcription factor 3): X-linked intellectual disability with isolated growth hormone deficiency (ORPHA:67045, occasional); Septo-optic dysplasia spectrum (ORPHA:3157, frequent); Non-acquired panhypopituitarism (ORPHA:90695, frequent)
- TBC1D32 (TBC1 domain family member 32): Alsahan-Harris syndrome (OMIM:621307, 1/1)
- TBX3 (T-box transcription factor 3): ulnar-mammary syndrome (OMIM:181450)
- VANGL2 (VANGL planar cell polarity protein 2): Isolated exencephaly (ORPHA:563612, occasional)
- ZRSR2 (zinc finger CCCH-type, RNA binding motif and serine/arginine rich 2): orofaciodigital syndrome 21 (OMIM:301132, 2/2)
- ZSWIM6 (zinc finger SWIM-type containing 6): Acromelic frontonasal dysplasia (ORPHA:1827, occasional)

Identifier: HP:0010627
Synonyms: Hypoplastic adenohypophysis; Small anterior pituitary lobe; Underdeveloped pituitary gland
Parent terms: is a Anterior pituitary dysgenesis
